# CHLA-266

Organism: Homo sapiens
Source: Enrichr library DepMap CRISPR GeneDependency CellLines 2023
Set type: genes whose CRISPR knockout reduces the fitness of a cancer cell line
Resource: https://depmap.org/

Genes (700):
AAAS, AARS2, ABHD15, ACAD9, ACTR5, ADAT2, ADAT3, ADNP, ADPRS, ADRM1, ADSS2, AGAP2, AGAP9, ALG10B, ALG5, ALX3, ANKRD11, ANKRD17, ANKRD49, ANKRD52, ANKRD65, ANP32E, AP2B1, APH1A, APOC1,
ARF1, ARHGEF7, ARID4B, ARMC5, ARPP19, ARTN, ASS1, ATF7IP, ATP23, ATP2B1, ATP5MC1, ATP5ME, ATP5MG, ATP5PF, ATP5PO, ATXN10, B3GAT3, B4GALT3, BAP1, BCS1L, BECN1, BICD2, BICRA, BIRC2, BIRC6,
BRAP, BRAT1, BRCA1, BRCA2, BRD9, BRI3, BRI3BP, BTAF1, C1D, C1orf122, C8orf33, C9orf78, CA5A, CABIN1, CACNB3, CACYBP, CAMLG, CASC3, CAST, CCDC12, CCDC137, CCDC142, CCDC78, CCDC9, CCDC92,
CCNC, CCND3, CCNF, CD2BP2, CDC42SE1, CDCA3, CDK5RAP2, CDKN2AIP, CDKN2B, CENPP, CEP104, CEP131, CEP135, CEP43, CEP85, CHP1, CHRNG, CHTF18, CHTF8, CIAO2A, CIRSR, CIT, CITED2, CLK2, CLPTM1,
CNOT2, CNOT7, COA5, COA6, COA7, COA8, COASY, COG4, COG5, COG6, COG7, COIL, COP1, COPS9, COQ8B, COX10, COX11, COX15, COX18, COX4I1, COX6B1, COX6C, COXFA4, CRAMP1, CREBBP,
CS, CSDE1, CSH2, CSNK1D, CSTF2, CTAGE9, CTBP2, CTDSPL2, CTRB2, CTXN1, CYC1, CYP2A13, CYP4F11, DARS2, DDN, DDX1, DDX19A, DHX30, DICER1, DNAAF5, DNAJA1, DNAJB12, DNAJB6, DNAJC13, DOLK,
DPCD, DPH1, DPH2, DPM3, DPY30, DRAP1, DROSHA, DSCC1, DUSP8, EARS2, EED, EEFSEC, EHMT2, EIF3L, EIF5AL1, EMC1, EMC4, EMC6, EP300, EPOP, ERAL1, ERCC1, ERCC4, ERCC6L, ERI1,
ESCO2, EXOC2, EXOC8, EXT1, EXT2, EXTL1, EZH2, FAAP100, FAAP20, FAM50A, FANCD2, FASTKD5, FBLIM1, FBXL19, FBXL6, FERMT2, FGFR2, FIG4, FKBP1A, FOXB1, FOXK1, FOXRED1, FPGS, FRS2, FSCN1,
GAB2, GART, GATAD2A, GATB, GATC, GCN1, GIGYF2, GLRX3, GLTP, GNL1, GOLGA6B, GOLGA8M, GON4L, GPAT4, GPATCH1, GPI, GSDMA, GSDMD, GSTM2, GTF3C6, H1-2, H1-4, H2AC25, H2AC7, H2AC8,
HAP1, HAPSTR1, HARS2, HDHD5, HEATR6, HECTD1, HEXIM1, HIGD2A, HK2, HLA-C, HNRNPA1, HNRNPA1L2, HNRNPA2B1, HNRNPR, HOXB5, HSBP1, HSD17B10, HSD17B12, HSF1, HSPA14, HUS1, ICE2, IFITM2, IGFLR1, IGSF3,
IMMT, IMPDH2, INHBE, INPP5K, INTS10, INTS13, IP6K2, IPO5, IPPK, IRS1, ITGAV, ITGB5, JUND, KAT2A, KATNB1, KCTD5, KDM6A, KDM8, KEAP1, KHDC4, KHDRBS1, KIAA1143, KIAA2013, KIF18B, KIF22,
KIFBP, KISS1, KLF16, KMT2A, KMT2D, KMT5B, KNTC1, KRTAP10-1, KRTAP10-9, KRTAP4-3, KRTAP5-3, KRTAP9-6, LAMTOR4, LARP7, LARS2, LCMT1, LDB1, LENG1, LHX6, LIG3, LIMD2, LIN28A, LLPH, LRRC41, LSM14A,
LST1, MALSU1, MAN1A2, MAP1LC3B, MAP2K7, MAPRE1, MARCHF9, MAST2, MATR3, MCMBP, MDM2, MDM4, MEAF6, MED15, MED19, MED25, MEN1, METTL17, METTL23, MIB1, MICOS10, MICOS13, MIMS1, MIPEP, MMP17,
MPHOSPH8, MRGPRX3, MRM2, MRPL1, MRPL12, MRPL14, MRPL15, MRPL16, MRPL17, MRPL18, MRPL19, MRPL2, MRPL20, MRPL24, MRPL28, MRPL3, MRPL40, MRPL46, MRPL47, MRPL48, MRPL50, MRPL58, MRPL9, MRPS17, MRPS18B,
MRPS18C, MRPS26, MRPS28, MRPS30, MRPS31, MRPS35, MRPS6, MRPS9, MT1G, MT2A, MTA2, MTERF3, MTERF4, MTFMT, MTG1, MTIF2, MTRF1L, MTRFR, MXRA7, MYBL2, MYL12A, MYO18A, MZF1, MZT2A, NAA30,
NAA35, NABP2, NARS2, NASP, NCOA6, NDUFA1, NDUFA10, NDUFA13, NDUFA2, NDUFA3, NDUFA5, NDUFA6, NDUFA8, NDUFAF3, NDUFAF4, NDUFAF7, NDUFB11, NDUFB2, NDUFB4, NDUFB6, NDUFB8, NDUFC1, NDUFS1, NDUFS2, NDUFS3,
NDUFV1, NDUFV2, NFATC2IP, NFRKB, NGRN, NIPBL, NKAPD1, NME2, NOA1, NPB, NPM3, NR2C2AP, NR2E1, NR2F1, NSMCE1, NSMCE2, NSUN4, NSUN5, NUP188, NUSAP1, NUTM2A, NXT1, OGA, OGFR, OR2T2,
OR4N2, OR7G2, OR8A1, OSR2, OST4, OTUB1, OTUD5, P2RX2, PAGR1, PALB2, PAN2, PAPOLA, PARN, PARS2, PATZ1, PAXIP1, PC, PCGF2, PCM1, PCNT, PCNX3, PCYT2, PDCD5, PDCL, PDCL3,
PDS5A, PFKFB4, PGLS, PGM5, PHF6, PHIP, PIGY, PITPNB, PLAGL1, PLEKHM1, PLEKHN1, PMVK, PNISR, PNKD, PNKP, POGZ, POLE3, POLE4, POLG, POLG2, POLQ, POLR1G, POM121, PPIH, PPM1D,
PPM1G, PPP2R5C, PPP4R3A, PPP6R3, PRCC, PRDM10, PRKRIP1, PRORP, PRR7, PRRC2A, PRRC2C, PSME2, PSMG1, PSTK, PTAR1, PTBP1, PTCD1, PTGES3, PTOV1, PUM1, PXN, PYURF, QRICH1, QRSL1, RAB5C,
RABL2A, RAI2, RANBP3, RARS2, RASA4, RBM12, RBM33, RBSN, RCC1L, RELA, RENBP, RER1, REST, REV3L, REX1BD, REXO2, RFWD3, RHBDF1, RIF1, RING1, RMND1, RNASEH2A, RNASEH2C, RNF11, RNF123,
RNF40, RPIA, RPP25L, RPUSD3, RRAGA, RRP36, RSRC2, SACK1E, SAP130, SCNM1, SCO2, SDHA, SDHAF2, SEC62, SEPHS1, SERF2, SETD5, SETDB1, SGO2, SHISA5, SIMC1, SINHCAF, SKI, SLC16A1, SLC25A22,
SLC25A28, SLC25A5, SLC25A51, SLC27A5, SLC30A9, SLC31A1, SLC35B2, SLC38A2, SLC3A2, SLTM, SLX4, SMAD6, SMARCA4, SMARCC2, SMARCD1, SMCHD1, SMURF2, SNRNP48, SNRPA, SOX2, SPCS1, SPMAP1, SRD5A3, SREK1, SRRM2,
SSR1, SSR2, SSR3, STAG2, STAMBP, STARD7, STAT5A, SUGP2, SUZ12, TACC3, TADA1, TADA2A, TADA2B, TAF1D, TAF4, TAF5L, TBL1XR1, TECR, TEDC2, TEN1, TFPT, THAP5, TIGD5, TIMMDC1, TIPRL,
TKT, TLCD1, TM2D3, TMEM11, TMEM127, TMEM216, TMEM230, TMEM242, TMSB10, TMX1, TNNT1, TOMM70, TOR4A, TOX4, TP53BP2, TPH2, TRAF2, TRAF3, TRAF7, TRIM28, TRIM61, TRIP13, TRIT1, TRUB2, TSFM,
TSLIG3B, TUBB2B, TUBB4B, TUBD1, TUBE1, TWNK, TXLNA, TXNRD1, TYRO3, UBE2A, UBE2O, UBE2S, UBE2T, UBE4B, UBQLN1, UBR5, UCHL5, UGCG, UGP2, UNC50, UNK, UPF3A, UPK1A, UQCC1, UQCC2,
UQCC3, UQCR10, UQCRQ, USP17L13, VCF2, VEZF1, VEZT, VKORC1L1, VMA21, VOPP1, VPS16, VPS39, VPS52, VPS53, VPS54, WAC, WARS2, WASHC2C, WASL, WDR62, WHAMM, XKR8, XRCC1, XRCC2, XRCC4,
XTBD1, XYLT2, YAP1, YEATS2, YPEL1, YPEL3, ZC3H10, ZC3H13, ZC3H3, ZC3HAV1, ZFAND3, ZFC3H1, ZFR, ZMYM3, ZNF143, ZNF217, ZNF236, ZNF273, ZNF593, ZNF622, ZNF658, ZNF692, ZNHIT1, ZW10, ZYG11B
